Relations of Homo sapiens HARS1 in MSigDB transcription factor motif sets, through Pathway Commons

HARS1 has its expression controlled by ELK1; FOXF2.